# thiopurine S-methyltransferase activity

Organism: Aspergillus nidulans FGSC A4
Source: Gene Ontology annotations
Aspect: molecular function
Evidence codes: IBA biological aspect of ancestor

Catalysis of the reaction: S-adenosyl-L-methionine + a thiopurine = S-adenosyl-L-homocysteine + a thiopurine S-methylether.

Genes annotated directly (1):
- ANIA_06094 (putative thiol methyltransferase): enables, IBA

Identifier: GO:0008119
Parent terms: is a S-methyltransferase activity; is a S-adenosylmethionine-dependent methyltransferase activity
